Organism: Homo sapiens
Source: Harmonizome dataset Reactome Pathways
Set type: pathway
Association: protein-pathway associations from curated pathways
Measurement: association by literature curation

Genes (18):
UBE2D1, ANAPC11, ANAPC5, CDC26, ANAPC7, CDC23, ANAPC2, ANAPC4, BUB3, CDC27, MAD2L1, ANAPC1, ANAPC10, BUB1B, UBE2E1, UBE2C, CDC20, CDC16

Gene list: Inactivation of APC/C via direct inhibition of the APC/C complex
Link: http://www.reactome.org/PathwayBrowser/#/R-HSA-141430
